EMX2
Homo sapiens, miEAA, miRTarBase mature

microRNAs (33):
- hsa-miR-1237-3p
- hsa-miR-1248
- hsa-miR-130b-5p
- hsa-miR-1470
- hsa-miR-191-5p
- hsa-miR-192-3p
- hsa-miR-2276-5p
- hsa-miR-3160-5p
- hsa-miR-335-5p
- hsa-miR-4279
- hsa-miR-4287
- hsa-miR-4469
- hsa-miR-4667-3p
- hsa-miR-4685-3p
- hsa-miR-4722-3p
- hsa-miR-4753-3p
- hsa-miR-4768-5p
- hsa-miR-553
- hsa-miR-629-3p
- hsa-miR-642a-5p
- hsa-miR-6727-3p
- hsa-miR-6741-3p
- hsa-miR-6809-3p
- hsa-miR-6817-3p
- hsa-miR-6833-3p
- hsa-miR-6845-3p
- hsa-miR-6867-3p
- hsa-miR-6868-3p
- hsa-miR-6873-3p
- hsa-miR-6892-3p
- hsa-miR-7110-3p
- hsa-miR-7113-3p
- hsa-miR-942-5p
